Organism: Homo sapiens
Source: miEAA, miRPathDB GO Biological process mature

microRNAs (1):
hsa-miR-21-5p

microRNA set: transforming growth factor beta receptor complex assembly
